# ZNF510 (zinc finger protein 510)

Organism: Homo sapiens
Source: ChEA3 tissue library, hematopoietic
Content: genes co-expressed with the factor in samples of this tissue

Co-expressed genes (300):
AC009965.1 TSNAXIP1 RP4-791C19.1 ZNF723 PA2G4P3 KRT18P64 OR9A3P SPCS2P1 UQCRFS1P2 RP11-211G3.2 TMEM150A MIPEPP3 LRATD2 RP11-350E12.5 OR52N4 RPS8P6 FZD6 ZNF436 RP11-155G14.1 AC024937.6 RPL12P48 RP11-310H4.6 SDHAF1 MAP6 IL17C
ZIC5 CTD-2587H24.4 RP13-492C18.2 RPL12P42 ABCD3 AC093106.6 CCL3P1 SERPINB6 GS1-531I17.3 LRRC70 NDN NAT10 CCDC175 EEF2K CFAP68 TRAPPC10 GMPPA ZNF2 MTND2P31 KCNH4 RP11-296A16.1 RP11-378J18.6 UPF3AP2 AP2A2 UBE2E1
RPL21P54 AC072061.2 RPL21P135 ABCB1 CRYBB1 CTD-2593A12.3 LYRM2 BTBD10 UBTFL8 TRGV4 VAV3 ROCK1 CPB2 ARSI AC069154.4 SEPTIN14P2 C1orf50 TEX56P UBE2Q2 AP000593.6 RP13-926M18.1 AC004893.10 UNC45A RP11-697E2.12 RP11-112N23.1
PHB1P5 NACAP6 RP11-17P16.2 PSMD6 RADIL GTF2H2C RGP1 RBM22 CGAS SYCE1 ADNP2 OXLD1 PTPRVP RP11-801G16.2 CTD-2213F21.1 PGBDF ZFAND1 ZXDB DDX49 RP11-430C1.2 RPRML GNAQ MAP3K4 ATP5F1AP3 MIS18A
ANAPC1P1 RPL18AP14 HEATR5B KCNJ12 SPAG9 SDR42E2 RP11-334A14.2 NPM1P36 MTSS1 GOLGA8B RP3-507I15.1 ZNF717 KIF4B ADAMTS17 H2BP6 SUPV3L1 KRAS SPINDOC LSM8 RPL17P22 TSC22D2 RP11-692N5.2 RP11-323I15.2 RP11-652G5.2 HNRNPCP6
RP11-603J24.9 BGLAP SLC4A1AP LEMD1 ATG4AP1 FBXO8 ZNF711 RPL7P48 RP11-758G22.2 RP11-324J13.1 TNRC6C FADS1 ACTG1P19 TGIF2 CCT7 SCAF4 UNC50 VARS2 GTF2IP20 RP11-382N13.1 SUB1P3 HS1BP3 GNL3LP1 SFTPD BTBD3
TBC1D29P HNRNPA1P1 BNIP3P35 RP11-448N11.2 RP11-585F1.6 HNRNPA1P55 PAK6 STK32B RP11-183G22.1 KRR1 FHIT SOS2 FANCD2P2 RP11-777B9.1 CABLES1 RP13-93L13.1 RPL32P34 TBC1D3I PARP2 SLC35A4 CTD-2015H6.2 BORCS8-MEF2B EPPK1 HSP90B3P LRP8
LLPHP2 OS9 RP11-24H1.1 RP11-548K12.1 CCNJ CR848007.5 LCN10 CDR2 UBE2G1 DUXA UBE2W RPL7P53 CR769776.3 ZBTB7C RP11-883G10.1 BLTP3A RAPGEF4 AL355480.1 CEP164 BMS1P22 CFAP210 ATP8A1 HEBP2 NALF1 SPATA31H1
SLC30A5 RPS23P2 RP11-734E19.1 ANAPC1 CYCSP2 PLSCR4 RPL17P37 RPL24P7 NUTF2P8 ABCA1 RPS24P14 RAMAC SLC35E1 CTD-2666L21.2 RP11-451H23.1 RP11-747H12.7 AC093106.4 WDR82P2 MLLT3 RP11-296O14.1 DDX10P1 SHARPIN GOLIM4 NCOR1 SACK1C
BICRAL COX14 AP1AR ESRRA SCAMP3 LDLRAD2 ID1 CCT8P1 LNP1 VEZT DHX32 LOC102724594 CISD1 BCL3 NCR3LG1 PIGX RP11-404O13.4 ZNF860 TPT1P6 MAIP1 KLHL31 ZGRF1 CYP4V2 GMFG PC
RPL5P14 FAM229B KCNA2 SGMS1 RP11-613H2.2 ZNF90P1 MAPDA RPL21P9 PRPF18 TRAPPC4 THUMPD1 RPL17P41 FXYD6 ZNF391 NFATC2 BOC FOXO1 LASP1NB RP11-190G13.4 HNRNPA1P38 FOXO1B TDRD15 NDUFB5 RP11-777J24.1 C3orf38
KLHDC2 BCL11A ERP27 AC010518.2 AC068044.1 RPSAP70 RNF13 BYSL RP11-479I16.2 HNRNPDP2 KIF13A RP11-573C10.1 RP11-159H3.1 RP1-89D4.1 PHB1P6 LLFOS-48D6.2 RBX1 SPMIP7 RLIMP1 RPS27AP1 RP11-122G18.7 GOPC CEP85L BTBD10P1 RP11-392O18.2
